Phenotype: mRNA splice site recognition
Species: Danio rerio
Database: ZFIN single-gene phenotypes, by affected structure or process
Description: Selection of a splice site by components of the assembling spliceosome.
Identifier: GO:0006376
Parent terms: is a protein-RNA complex assembly; part of spliceosomal complex assembly
Aspect: biological process

Genes whose perturbation gives this phenotype (3):
- bud13 (BUD13 homolog): (disrupted) bud13<ya103/ya103> ZDB-PUB-180704-7
- rbmx2 (RNA binding motif protein X-linked 2): (disrupted) rbmx2<ya102/ya102> ZDB-PUB-180704-7
- snip1 (Smad nuclear interacting protein): (disrupted) snip1<ya104/ya104> ZDB-PUB-180704-7
